# dichotomous subdivision of terminal units involved in lung branching

Organism: Macaca mulatta
Source: Gene Ontology annotations
Aspect: biological process
Evidence codes: IEA electronic annotation; ISS sequence or structural similarity

The process in which a lung bud bifurcates.

Genes annotated directly (1):
- CTSH (cathepsin H): involved in, IEA; ISS

Identifier: GO:0060448
Synonyms: bud bifurcation involved in lung branching
Parent terms: is a dichotomous subdivision of an epithelial terminal unit; part of epithelial tube branching involved in lung morphogenesis
